# 19855078-TableS3b

Organism: Homo sapiens
Source: Harmonizome dataset GeneSigDB Published Gene Signatures
Set type: PubMedID
Association: gene-PubMedID associations by PubMedID of publication reporting gene signature
Measurement: association by data aggregation

Genes (15):
- CPNE7 (copine 7)
- CTSA (cathepsin A)
- GDF6 (growth differentiation factor 6)
- HOXA7 (homeobox A7)
- KIR3DX1 (killer cell immunoglobulin like receptor, three Ig domains X1 (pseudogene))
- MIR1915HG (MIR1915 host gene)
- MSH4 (mutS homolog 4)
- NR2F1 (nuclear receptor subfamily 2 group F member 1)
- PACSIN3 (protein kinase C and casein kinase substrate in neurons 3)
- RAB6B (RAB6B, member RAS oncogene family)
- RARRES2 (retinoic acid receptor responder 2)
- RCOR2 (REST corepressor 2)
- TSC22D1 (TSC22 domain family member 1)
- ZBTB7A (zinc finger and BTB domain containing 7A)
- ZCCHC13 (zinc finger CCHC-type containing 13)

Study: PMID:19855078
Link: http://genesigdb.org/genesigdb/signaturedetail.jsp?signatureId=19855078-TableS3b
